FPR2
Homo sapiens, Enrichr library BioPlex 2017

Set type: proteins that physically interact with the named protein or belong to its complex
Resource: http://bioplex.hms.harvard.edu/

Genes (71):
ALG10, ARAP1, ARL6IP1, ARL6IP5, ATL2, ATP12A, ATP2B2, ATP2B3, ATP2B4, ATP5F1B, ATP9A, C6orf47, CAMLG, CERS5, CERS6, CHPT1, DOLK, DYM, ELOVL2, FAM241A, FITM2, FNDC3A, FUNDC2, GK, GPHRA,
GPR155, HACD2, HSDL1, LMBR1, LMBRD2, LRRC8C, MFSD8, MOSPD2, MT-ATP8, MT-ND4, MZT2B, NCLN, NIPA2, NOMO1, NOMO3, PDXDC1, PIGN, PXMP2, REEP4, REEP5, REEP6, RMND1, RRAGB, RRAGC, RTN2,
RTN4, SLC19A2, SLC29A1, SLC30A5, SLC30A6, SLC35B2, SLC35F2, SLC38A9, SLC39A1, SLC61A1, SLC7A2, SYNGR2, TMEM161B, TMEM184B, TMEM208, TMEM245, TRIM4, TTYH3, TUBGCP4, VPS50, XPO6
